GO term: ceramide phosphoethanolamine synthase activity
Species: Canis lupus familiaris
Database: Gene Ontology annotations
Description: Catalysis of the reaction: an N-acyl-sphingoid base + CDP-ethanolamine = an N-acyl-sphingoid 1-phosphoethanolamine + CMP + H+.
Identifier: GO:0002950
Parent terms: is a phosphotransferase activity, for other substituted phosphate groups
Aspect: molecular function
Evidence codes: IBA biological aspect of ancestor; IEA electronic annotation

Genes annotated directly (2):
- SGMS2 (sphingomyelin synthase 2): enables, IBA; IEA
- SGMS1 (sphingomyelin synthase 1): enables, IBA; IEA
